Organism: Caenorhabditis elegans
Source: WormEnrichr library Anatomic Associations WormBase 2018
Set type: genes associated with an anatomical structure

Genes (32):
asic-1, atat-2, bas-1, cam-1, cat-1, cat-2, ceh-20, ceh-40, che-7, daf-7, dat-1, dop-2, dyf-11, egl-36, egl-43, exp-1, gpa-14, hlh-13, ida-1, inx-7, mapk-15, mir-124, ncr-1, octr-1, pdf-1,
snf-3, sulp-2, tba-9, tsp-17, tyra-3, unc-103, unc-9

Set: ADE(WBbt:0005415)
